# epitope

Organism: Homo sapiens
Source: Harmonizome dataset Phosphosite Textmining Biological Term Annotations
Set type: biological term
Association: protein-biological term associations by occurrence of biological term in abstracts of publications describing phosphosite on protein
Measurement: association by text-mining

Genes (72):
- H3C1 (H3 clustered histone 1)
- RB1 (RB transcriptional corepressor 1)
- ADD1 (adducin 1)
- VRK1 (VRK serine/threonine kinase 1)
- KCNJ1 (potassium inwardly rectifying channel subfamily J member 1)
- DCTN1 (dynactin subunit 1)
- PRSS1 (serine protease 1)
- RYR2 (ryanodine receptor 2)
- SMAD3 (SMAD family member 3)
- PSMA2 (proteasome 20S subunit alpha 2)
- CAV1 (caveolin 1)
- APP (amyloid beta precursor protein)
- ERBB2 (erb-b2 receptor tyrosine kinase 2)
- PPP1R3A (protein phosphatase 1 regulatory subunit 3A)
- KRT8 (keratin 8)
- MAP2 (microtubule associated protein 2)
- XRCC4 (X-ray repair cross complementing 4)
- CTNNB1 (catenin beta 1)
- ZAP70 (zeta chain of T cell receptor associated protein kinase 70)
- STAT3 (signal transducer and activator of transcription 3)
- KRT18 (keratin 18)
- TNNI3 (troponin I3, cardiac type)
- MAPT (microtubule associated protein tau)
- SCN5A (sodium voltage-gated channel alpha subunit 5)
- SNCA (synuclein alpha)
- SNRNP70 (small nuclear ribonucleoprotein U1 subunit 70)
- PPP2CA (protein phosphatase 2 catalytic subunit alpha)
- UBA1 (ubiquitin like modifier activating enzyme 1)
- TRHR (thyrotropin releasing hormone receptor)
- SLC6A3 (solute carrier family 6 member 3)
- CTNND1 (catenin delta 1)
- CCAR1 (cell division cycle and apoptosis regulator 1)
- CNN1 (calponin 1)
- SLN (sarcolipin)
- BAX (BCL2 associated X, apoptosis regulator)
- DVL2 (dishevelled segment polarity protein 2)
- SREBF1 (sterol regulatory element binding transcription factor 1)
- BTK (Bruton tyrosine kinase)
- RAP1B (RAP1B, member of RAS oncogene family)
- RASA1 (RAS p21 protein activator 1)
- SRC (SRC proto-oncogene, non-receptor tyrosine kinase)
- TOP2A (DNA topoisomerase II alpha)
- CKAP2 (cytoskeleton associated protein 2)
- MDM2 (MDM2 proto-oncogene)
- CDX2 (caudal type homeobox 2)
- BUB1 (BUB1 mitotic checkpoint serine/threonine kinase)
- NOS3 (nitric oxide synthase 3)
- CREB1 (cAMP responsive element binding protein 1)
- CASQ1 (calsequestrin 1)
- TP53 (tumor protein p53)
- STOML2 (stomatin like 2)
- PRKCD (protein kinase C delta)
- RAF1 (Raf-1 proto-oncogene, serine/threonine kinase)
- ITGB1 (integrin subunit beta 1)
- MAPK1 (mitogen-activated protein kinase 1)
- L1CAM (L1 cell adhesion molecule)
- MAPK3 (mitogen-activated protein kinase 3)
- VIM (vimentin)
- CYP17A1 (cytochrome P450 family 17 subfamily A member 1)
- WWTR1 (WW domain containing transcription regulator 1)
- AKT1 (AKT serine/threonine kinase 1)
- ATF4 (activating transcription factor 4)
- VIPR1 (vasoactive intestinal peptide receptor 1)
- STAT5A (signal transducer and activator of transcription 5A)
- F9 (coagulation factor IX)
- H2AX (H2A.X variant histone)
- ADCY2 (adenylate cyclase 2)
- PTK2 (protein tyrosine kinase 2)
- STAT5B (signal transducer and activator of transcription 5B)
- TOP1 (DNA topoisomerase I)
- TK1 (thymidine kinase 1)
- H2BC3 (H2B clustered histone 3)
